Gene set: Glucuronidation(Homo sapiens)
Species: Homo sapiens
Database: Harmonizome dataset WikiPathways Pathways 2014
Link: http://www.wikipathways.org/instance/WP698_r79224
Set type: pathway

Genes (26):
HK1 PGM1 PGM2 PGM3 PGM5 UGDH UGP2 UGT1A1 UGT1A10 UGT1A3 UGT1A4 UGT1A5 UGT1A6 UGT1A7 UGT1A8 UGT1A9 UGT2A1 UGT2A2 UGT2A3 UGT2B10 UGT2B11 UGT2B15 UGT2B17 UGT2B28 UGT2B4
UGT2B7
